GO term: vitelline envelope
Species: Drosophila melanogaster
Database: Gene Ontology annotations
Description: A glycoprotein-based structure that lies outside the plasma membrane and surrounds the egg before fertilization.
Identifier: GO:0060388
Parent terms: is a egg coat
Aspect: cellular component
Evidence codes: IDA direct assay; IPI physical interaction; ISS sequence or structural similarity

Genes annotated directly (7):
- Vm26Ab (Vitelline membrane 26Ab): located in, IDA PMID:11683415; IDA PMID:18514182; IPI with Vml PMID:20832396
- Vm26Aa (Vitelline membrane 26Aa): located in, IDA PMID:18514182; IPI with Vm26Ab PMID:20832396
- Vm32E (Vitelline membrane 32E): located in, IDA PMID:11683415
- Vml (Vitelline membrane-like): located in, IDA PMID:19540119; IPI with Vm26Ab PMID:20832396
- fs(1)N (female sterile (1) Nasrat): located in, IDA PMID:20457146
- Vm34Ca (Vitelline membrane 34Ca): located in, ISS PMID:11683415
- psd (palisade): located in, IDA PMID:18514182
